primary pigmented nodular adrenocortical disease 3
Xenopus laevis, Alliance of Genome Resources disease annotations

A primary pigmented nodular adrenocortical disease that has material basis in heterozygous mutation in the PDE8B gene on chromosome 5q13.3.

Identifier: DOID:0070548
Synonyms: adrenal Cushing syndrome, due to PPNAD3; PPNAD3
Parent terms: is a primary pigmented nodular adrenocortical disease
Evidence codes: IEA electronic annotation

Associated genes (2):
- pde8b.L (phosphodiesterase 8B L homeolog): implicated via orthology, IEA based on PDE8B (Hsa)
- pde8b.S (phosphodiesterase 8B S homeolog): implicated via orthology, IEA based on PDE8B (Hsa)
